RELB (RELB proto-oncogene, NF-kB subunit) (part 4 of 6)
Homo sapiens, GTRD 20.06

Method: at least one ChIP-seq meta-cluster of the factor in the promoter, -1000 to +100 bp from the transcription start site

Bound genes, continued:
PVRIG, SEC23A, RN7SL832P, FIRRM, ENSG00000280890, GP1BB, UNK, RNU7-30P, LPP, TRIM40, ADAM18, TRAIP, CFAP44, CPSF4, DDX11-AS1, ZBTB18, ZNF878, MX1, LOC105371574, TFDP2, MRPS25, TIGD4, SHPK, LOC124900531, KCTD16,
ENSG00000279840, MT-TN, ENSG00000248587, HMGN1P33, SIGLEC12, MIR7-3, ZNF586, DLD, ENSG00000230530, AC022784.6, ENSG00000251099, SNORA8, CCDC22, DIS3L-AS1, LINC00863, POMT2, AKTIP, KCNQ2, ADNP, ENSG00000259781, LILRA1, RNA5S12, LINC02730, MIR615, RAP2A,
UBA6-DT, GAPDH, KALRN, LYL1, SUPV3L1, LOC124900339, WDR70, ADSS2, TXNL1, ENSG00000279176, KLRG1, LZTR1, WDPCP, PLEKHA4, DAO, SDHC, ABCF1, PAK1IP1, AP001189.5, TCERG1, TPRG1L, LINC02870, AL023806.1, ELP5, UBXN4,
NBPF26, UTP20, KDM4C, RPS7, DDX46, RNU6-859P, PSMB5, REEP4, SECISBP2L, ENSG00000254163, LMAN2, RBM19, TRPC4AP, DPCD, ZNF638, TMEM151B, PORCN, SNRNP27, CA2, NMNAT1, C3, BARX2, ANAPC13, UGT2A3, ENDOG,
ENSG00000251079, AC008154.1, UPF1, AC134349.1, ENSG00000226779, AL355803.1, RHBDF1, UQCC1, ENSG00000236519, SFT2D2, ENSG00000217801, ADNP-AS1, SRSF1, UQCRQ, ISY1-RAB43, LOC400627, TRIM7, CIMAP1C, GMPS, AC002310.4, SMC4, SLC35B4, NCAPG2, AAGAB, NFKBIB,
ZNF697, SLC7A7, DGKH, CBLN3, MIR4519, RNU6-797P, CSDE1, ENSG00000254914, MIR3178, ZBTB6, ZNF287, RBBP9, FAM222B, SMIM14, LOC105371773, AC005614.1, RNA5SP158, RIIAD1, ZBTB24, ZEB1, TRIM28, LINC02174, SLC25A23, AHRR, SLC39A7,
MTREX, LINC01668, UBE2D1, RINT1, VWA5B1, ADORA2A, ENSG00000249465, DUSP23, PPP1R13L, TFRC, AL160291.1, ADAMTS3, TRAJ35, IL32, COX14, PXMP2, PSME3, GSE1, ENSG00000279579, LNPEP, RIC1, CCDC12, ENSG00000281620, AP3M2, CCDC138,
STING1, TMEM50B, PSMB1, SNORA48, PLAT, SKIC3, ZNF687, FCRLA, MNS1, TMEM17, CACHD1, AC025287.2, SLC34A1, MIEF1, LINC02506, SPATA7, NRBP1, DLEC1, GPR63, GHRLOS, GPAT4, CNDP2, ABHD17C, ANGPTL4, SLCO5A1-AS1,
ENSG00000263307, AC120114.2, LINC00886, DNPH1, ENSG00000256566, RAB3IL1, NUP155, FBF1, MT-CYB, CSK, THAP2, SYAP1, XYLT1, ZW10, SLC6A12, ENSG00000251161, ENSG00000230428, SSR2, ZNF561-AS1, ENSG00000224157, DYRK1A, PMVK, ENSG00000259747, MAML1, RFC5,
PRAMENP, ABRAXAS1, AC026202.2, SWAP70, LINC03008, SH2D6, NDC80, SFSWAP, F5, HSPA13, FUZ, ENSG00000263862, SH3GL1, RNF181, PLA2G6, NACA, XBP1, ENSG00000256206, ADAMTS13, MRPL13, ESCO1, ENSG00000253653, PCBP2, RPS21P5, IGKV1D-8,
GTF2F1, CYP2B6, RSAD2, POLR2J3-UPK3BL2, PKD1L2, COQ9, CNPY3, GALNT2, AC135178.4, DLL4, ENSG00000223691, LENG8-AS1, VSTM2L, NCSTN, MIR3681HG, SF3B3, ENSG00000203441, OSGEPL1, SNORD116-13, PSMD9, EYA3, BCKDK, BACE1, ENSG00000232600, ENSG00000257488,
RPGR, TMUB2, DENND6A-DT, ENSG00000252408, ZNF346, TCTA, ENSG00000226142, RNF10, NHLRC3, ENSG00000259577, TRAF3IP3, ALYREF, NSUN6, MARCHF6-DT, FAM86C2P, MGP, ZBTB5, ENSG00000236677, CXCR4, SNORA21, BAK1, SEPTIN7P13, ENSG00000266202, ENSG00000250330, SEMA6A,
BRCC3, ZNF260, ENSG00000279908, RAP2C, ZBTB2, LOC105371734, SPRYD4, RPS15AP29, AL139384.2, TRA2B, BTN2A3P, FAM117A, CCM2, STX18-AS1, AP003068.1, AC078846.1, SP2, NME2, ENSG00000280194, NAV2, RAB18, TGOLN2, PPP2R5B, LILRP2, RBL2,
SPART, NUP205, RPL22, TACSTD2, AC012313.7, CERCAM, AC020611.2, ZAP70, AC069209.1, ADPGK, SNORA37, NLK, ENSG00000269243, LIMD1, TMEM198, KCNMB4, ZNF2, JAM2, DHRS4L2, TRAPPC2L, DENND2D, RIPK2, CNPY2, RNF26, VTN,
RPL32, GLMP, AL450468.2, AC104985.1, EIF3B, LOC105369187, RECQL, DUSP16, ZNF793-AS1, LINC02709, HSD17B1-AS1, DUSP12, SAMD11, CISTR, AC090617.1, COX10, SMARCB1, RNF121, TSC22D3, AL139288.1, SNRPC, PRH1, ENSG00000188002, CCDC85C, ZBTB21,
KLHDC8B, PLPBP, CNNM4, TEX46, SURF4, ATP2B1, HERC3, RRAGC-DT, SIVA1, RLF, TTC21B, ADIPOR1, PYCARD, ZNF517, USP54, SMG1P1, FXYD6, LAGE3, TP53I11, PTPN22, PMS2P3, CSNK1G1, TMEM243, ALG5, DNAL1,
ENSG00000277465, PPARD, SUCLG2-DT, IGHMBP2, MSL3, ENSG00000273904, LSM8, LINC02043, CYSRT1, LOC127814295, SNAP25, C1orf216, AGPS-DT, ADAM33, ENSG00000261427, ORMDL1, ENSG00000235354, RNU1-119P, TMPO, GLIPR1, TMEM156, DYNLT2B, ITPKB-IT1, PLK4, ENSG00000255439,
MYO15B, CACNA2D4, SZRD1, ZNF579, ENSG00000225760, E2F8, STPG2, LINC01972, SRPRB, ST20, GLTC1, SRRM2-AS1, VWA8, SLCO3A1, LOC124901355, ANKRD9, MIR425, NARF-AS2, ENSG00000241661, CD53, AL591721.1, AKT1S1, CDC40, ZYG11A, MT-TQ,
ENSG00000258285, PPP1R14B-AS1, SEC24D, TNFRSF25, SPHK1, GJB1, SDAD1P3, LINC02641, SLC5A3, ALKBH8, TCHP, DYNC2I2, ZSWIM5, ILRUN, PPP1R15B, MRPS31, ENSG00000256966, RABEP2, GLT8D1, PXN, AL157400.5, KLF11, GPANK1, RNU6-1, LOC100996660,
MVK, SPATA2, AC111170.1, SNHG8, LRRC74B, RALGAPA2, HEXA, NOTCH1, CCDC24, PKIG, ZSCAN5A-AS1, HSD17B10, ZNF71, RANGAP1, MIR5700, C8orf58, PDE4DIPP6, SLTM, STEEP1, LARP7, MT-TF, DAD1, GOLT1B, ENSG00000261147, AC099343.2,
GAR1, MCM8-AS1, RALGAPB, NOL12, BTBD10, PTPMT1, TOR4A, ENSG00000248993, SRBD1, SACS, ZFP30, WDR45, LINC01767, COG8, GPX1, ENSG00000258373, DCAF17, TAX1BP3, CDC20, SLC43A1, ZNF22-AS1, MCC, PSMA3-AS1, SLC36A4, TNFAIP8,
SIDT2, MRPL27, ZNF18, ENSG00000280406, MCF2L2, MAP3K7CL, AHCYL2, LANCL2, RPL27P1, MED10, LOC124903852, EHD3, AP000355.1, ENSG00000264668, AL049597.2, TRPM2, AL138895.1, LMAN2L, ERBB2, LRP10, PPM1G, MIR5188, DLG1, WDR19, CPT2,
LLPH-DT, ENSG00000224467, CNR2, RPL21, GPHN, USP4, LINC01353, PUF60, LINC02541, UBR5, MGC16275, PLA2G12A, RAPGEF3, TMCO4, C19orf44, DSN1, ENSG00000230612, TPCN1, G6PC3, LINC02386, SASH3, HAVCR1P2, COPE, SF3B5, KATNB1,
SLC25A22, ENSG00000270371, LOXL2-AS1, SYNJ2BP, ENSG00000264070, KIF3A, NDUFAB1, ZNF8-ERVK3-1, ENKD1, SNRPD2, ANKRD44, ENSG00000255144, DECR1, SLC17A9, FAM174A-DT, NFASC, PHYH, SCARNA13, ADAMTS9, IGSF9, SMUG1, HIVEP1, ZNF10, ACVR2B, IGF1,
FGF22, CWC22, SNX33, CDC34, SAXO2, CAST, CDKN2D, NLRP3, MT-TV, ENSG00000196741, SART1, DUSP15, PEX12, ABHD18, ENSG00000233810, UBA1, CC2D1B, DYNLL1, ENSG00000279306, AC074050.2, FIBP, SDHAP2, ZNF226, RPS17, CDC6,
ZEB2-AS1, TAF6L, SERPINE2, AC022146.2, HSPD1, TDRKH, AC092920.1, ENSG00000247324, ENSG00000227994, GVINP1, ENSG00000260537, PMF1-BGLAP, ATF6-DT, ARHGEF39, H4C12, JSRP1, DNAJC18, CCNL1, LRRC41, ENSG00000249372, PTTG1, ENSG00000228293, SLC4A7, BUD31, AC096745.2,
LOC100131939, FOXJ2, ZNF496, PAFAH1B1, OBI1, G3BP2, ENSG00000270299, EIF3M, OTUD7B, ARMC10, HNRNPH3, LOC107985688, AC010451.2, RASSF4, IGKC, SLC44A1, LINC00494, RN7SL774P, RNVU1-27, KIF3B, ENSG00000225511, POLR2G, ZFP82, CEP19, MKS1,
CLP1, GXYLT1, MIRLET7IHG, PSMG4, RPL10P17, EIF4A1P7, VGLL2, ENTPD3-AS1, RBM25, THBS3-AS1, SLC33A1, RCOR3, NR2C2, MRPL21, TMEM40, POLR1A, AC005972.3, USF2, SNX27, LTN1, CIDEB, SNX17, RPP25L, ISG15, ERBB3,
LINC02280, NBR1, C11orf52, LCN15, BCL10, NBPF19, TRAJ28, TNFRSF1A, MSRB2, PRELID3A, SLC35E4, ESRP2, SPC24, SLC38A6, ANAPC15, FBRS, SNORA80B, ENSG00000227398, AL359694.2, LIPA, CEP152, GNAI2, PANDAR, VDAC3, GFI1B,
TRAJ49, C1orf50, ENSG00000279365, IRF1, ENTREP3, ENSG00000273571, AC008655.2, MEF2C-AS1, ENSG00000251015, SLC19A1, ZNF146, VCAN, ALG1L10P, SYK, MAP3K7, STARD7, FAM20C, SPATA33, COX17, SDHAP4, ENSG00000233396, PAXIP1, RNA5SP356, AL137009.1, EFNA1,
RPL7AP14, ZFAND3-DT, C2CD5, CDHR3, PAGE5, GAA, SLC13A3, FCGRT, TRMT112, AP005432.1, BBS7, CFAP68, RBM42, ENSG00000225678, PSMA1, MGAT4C, CMAHP, PDK2, FCRLB, STARD10, INTS1, TRABD-AS1, ZDHHC23, C16orf95-DT, WDFY4,
RNH1, CFLAR, RTN4IP1, SCNN1A, OGFOD2, SSPN-AS1, ENSG00000246877, MBD6, FGFR1OP2, ZNF25, HSPG2, ARL6IP6, ACTR10, IFT122, MTCO1P12, TEX10, NPRL3, LIAT1, DNAJC11, RBM8A, HNRNPF, GNAS, SRRM2, CEP63, L3HYPDH,
MBD3, PDS5B, UBAC1, ENSG00000225039, SNX29, MTCO3P4, ANKRA2, PNPLA2, FBXO28, MYBL1, SYT11, AC011933.4, ENSG00000244061, GAS2, ISCU, ENSG00000267121, FRG1BP, CCNY, ZNF236, PDE7A, CRYM, SLC71A2, LINC01506, KAT7, MED18,
UNC5A, THRA, ENSG00000255136, CD74, NSMCE3, ENSG00000282897, AC133550.3, CRYBB2P1, USP1, SMURF2, ENSG00000139323, RDUR, OGFR, TXLNB, ENSG00000232963, MRPS26, GLT8D2, TBC1D22B, MTSS1, CLCN3, COASY, RABGEF1P2, HGFAC, CEP131, ENSG00000269763,
ENSG00000237021, BCAT1, ANKRD52, TIMM21, PTPN18, AC246785.3, VAMP4, PJA2, ARMCX5, TRGV1, TINAG, ABI3, RPL23AP82, USP5, DMPK, PRKAG1, RNY3P11, NRN1, DLGAP5, TAF12, ENSG00000275254, ZNF233, SRSF2, ENSG00000258048, ENSG00000228956,
CISH, ITFG2-AS1, CTNNBIP1, POLR2D, AC025162.2, BORCS7, NAIF1, SNORA50C, DYNC1LI2-DT, SRSF5, ERCC8, ASPH, CFAP69P1, SF3A2, HTR1A, AL078612.1, SUCLG1, SLC15A2, TFCP2, CNR1, NT5M, ENSG00000279691, TRIM45, ASCC3, AC007923.4,
SLC14A2, ENSG00000231920, MFSD1, TAB3, MAPRE2, MRM3, ATG4D, KIAA0513, RNU1-38P, USP12, FTCDNL1, ENSG00000188828, MYL6B-AS1, TWF1, IQCH-AS1, CKLF, TRAJ17, FBXL19-AS1, ZNF555, CCDC121, EIF6, AL592466.1, TAF13, DIPK2A, CD27-AS1,
ENSG00000259953, HVCN1, AC010181.2, TPPP2, ENSG00000278896, ZNF566, PARP4, SELENOK, GABBR1, HMGCR, PIM3, PARP3, RAI1, DMXL2, GDF15, MYO9B, TUBA4A, AKAP17A, ENSG00000111780, AL450992.1, AP001160.2, PM20D2, WDR33, RNU6-218P, HEY2,
ENSG00000215067, RETSAT, ENSG00000277718, ENSG00000253720, NDUFA13, SMN2, CGN, ENSG00000283635, ZUP1, RN7SL337P, PSMD3, MTARC1, TMEM181, DSTYK, TTC39B, GPD2, NLGN2, CCL22, SP100, PLEKHA8, USP31, DOC2B, LRRC26, EPHB1, EXOSC4,
UBE2R2, ENSG00000260219, ATP8B3, ENSG00000281311, RPL21P55, NDUFAF1, ENSG00000235361, LOC105376350, SCRN3, MOSPD3, NUF2, LATS1, GABRG3, SLC4A2, MOSPD2, PAXBP1-AS1, GOT2, COPB2, CRY2, ENSG00000245322, KAZALD1, TBC1D20, MBD2, LOC107985532, ETNK2,
INTS5, AC108463.2, PEX19, PIK3R2, DNAJC24, ENSG00000232665, STAT3, CCDC78, DBP, ENSG00000272645, RABL2B, ARHGAP9, WDR11, EMC3, FAM167A, ARHGAP31-AS1, EDC4, TENT5A, MTERF3, FECH, ADAP1, ENSG00000271278, ENSG00000235088, GAPDHP49, WDR6,
MIR4314, IGF2, PCDHGA11, UGGT1, PDE6D, PNOC, TONSL, CRTC2, KCTD11, ENSG00000257303, MIR5695, LRIG2, MTHFD1L, LARP1, SH2D7, TMEM183BP, MAIP1, ZNF589, LOC124904917, S100PBP, IRGM, PPIA, EXOC6B, AC007881.3, AC006504.7,
MED8, MTA3, ENO1, NECTIN2, CTHRC1, MINPP1, TUBGCP2, TLCD5, ENSG00000255045, LINC02762, USP40, KANK1, UFC1, KIFAP3, CENPO, PXYLP1, ANKRD13C-DT, SPRY4, GOLGA2, ENSG00000266904, ERC2, TRAJ23, SNHG7, DKC1, AC025262.1,
RNVU1-31, NARS2, AL138767.1, ANO10, CRYL1, C2orf69, MIR3143, JPT1, AC211433.2, RP1, CPM, PPM1M, ENSG00000281937, MOK, AHR, RICTOR, AC012640.3, ENSG00000268589, PRKD3, TMEM258, IVL, CEP70, ACVR2A, RAB33B, SLC2A11,
QPCTL, SLC2A4, TJP3, DNAJB12, AC009133.4, ZP4, KCNIP1-OT1, WDR83, SRP72, CHMP4B, ACY1, LINC02983, TFAP2A, RNA5SP180, RELT, SCARNA17, ZNF425, BRD3OS, PMPCA, ENSG00000267737, CHFR, FAHD2A, NECAP2, AC004895.1, TVP23CP1,
VPS28, ATP5F1C, TRIM33, ENSG00000229766, S1PR1, LY6E, SEMA4D, RNF19A, EIF3D, ATP6V0A1, FEM1C, AC091133.3, LOC124903101, KCNN2, CMTR2, SNHG12, ATP5IF1, ENSG00000239719, F3, DNAJB14, LY75, ZNF511-PRAP1, PRCP, SPRY1, TXNL4A,
AGO2, GTPBP2, SKIDA1, PIGC, ENSG00000223508, ENSG00000279901, S1PR2, MT-TI, HK2, KLHL24, SFI1, DXO, C4orf17, DOLK, EFHB, LOC100130612, CCDC87, MATK, TSGA10, TFB1M, CREBZF, FAM133B, FYB1, MPND, HMGB4,
ENSG00000260991, NSUN3, PHKB, DHX33, AMDHD2, MGA, AL161729.1, BACE2, AC009242.1, ENSG00000267385, LOC100420466, KLHL12, PCSK4, CDK2AP1, ZSCAN21, NQO1-DT, AC007881.2, MYO1F, CHRNG, G6PD, ENSG00000224043, ZNF317, PDLIM4, RSRC2, LOC124903629,
TOP1, MTPN, SETD1B, GATAD1, REEP3, AC010735.2, AC009248.2, NMNAT3, USP36, AC087623.3, RASSF1, XRRA1, MEGF8, CHP1, ENSG00000223804, AP5M1, DUSP7, PLAAT5, NANP, ENSG00000280277, FANCD2, GRINA, LRRIQ1, BORCS5, APELA,
SDHAF1, TRIM36, STK17A, CARMIL1, ZEB2, CLK1, ENSG00000237077, RPRD1A, ENSG00000283241, ARPC4, DRC12, ZDHHC6, EFNA4, DOLPP1, NSUN7, MRPS15P1, PBX1, INPP4A, OLA1, AL136172.1, CTSH, CD274, OSER1, MRPL48, ENSG00000271200,
CLNS1A, RN7SKP92, BRD3, LIN37, ENSG00000225746, CPNE6, PIGT, SPCS3, PPP6R1, ENSG00000280233, LOC646828, DCTN6-DT, PPA1, GPN1, ENSG00000249141, BAZ1A-AS1, GATA4, DDHD2, ZNF32, CDC42BPB, IRF2, DAPK3, HPCAL1, ENSG00000230191, YJU2B,
TRAPPC8, ENSG00000226981, AP006333.1, SORD, RGL1, PADI1, AIG1, ENSG00000251011, TIPE1, WDR12, CCDC90B, ENSG00000168852, MID1IP1, TAFAZZIN, RNF123, CCNB3, ACAD9, MAP3K9-DT, COL7A1, DCLK1, PNPLA7, PAPLN, NOXO1, MS4A14, OGDHL,
ENSG00000279164, NDUFS8, ENSG00000263682, NOC4L, PIM1, PSMG2, FLVCR1, SLC35D2, LINC00680, ZNF816, MIR4455, RPL7P35, PRAME, NFKB2, ELOC, RBM33-DT, TRADD, PYDC1, TRIM25, BLVRB, SLC9A1, ENSG00000230482, AC021242.3, RPS16, SLCO5A1,
LMF1, LINC03034, MIR3142HG, CBX3P2, FMR1, GPRIN1, CD48, ENSG00000279469, ZNF185, DUSP3, ABL1, PUM2, MZT2A, ENSG00000243479, ZNF37BP, NGEF, KIAA1958, ENSG00000228801, PALB2, AC016526.2, LOC100533679, AJ003147.2, DNPEP-AS1, HCG22, ENSG00000280675,
SCIRT, NUDT19, PYY, MIR5708, TUBA1B, LINC01278, ZNF444, WDHD1, CDCA8, MDFIC, PBX4, BRSK2, LINC02210-CRHR1, TBC1D32, OSTM1, FAM8A1, DGKI, LENG8, SRSF6, BNC2, NPR1, C11orf24, FDX1, RNVU1-28, PHACTR1,
TNNT2, TXNDC9, AMPD2, TKFC, AP1G2, YES1, ZNF839, MFSD6L, AC104389.5, AP001062.1, GREB1L, AC135048.3, EIF2AK1, RPL23AP15, IARS1, PARP15, LINC00896, COLQ, RNU6-1276P, AL512604.3, PRKAR2A-AS1, AGBL2, UCP2, SCAMP4, ENSG00000282933,
PTER, NCK1, LOC124905013, SVIP, CFL2, ZNF334, HDAC6, ENSG00000260762, AC116025.2, CEP192, MIR4505, ACOT7, ODF2L, ENSG00000196951, RCE1, RRM2, TTLL6, SLC38A7, ERC1, ATG13, APCDD1L-DT, TBC1D15, BLOC1S6, LUC7L2, GTF2IRD1P1,
MCM5, HLA-B, TMEM266-AS1, ENSG00000203709, SRP19, CSPP1, COA7, MCM8, IGSF5, KLHL17, ENSG00000255003, ZFP91, TAB2, RNVU1-3, ENSG00000274547, BCAP29, LPXN, DDX56, OAZ1, ING2, ENSG00000231856, TMEM187, C8G, AGK, LOC124907725,
CHRAC1, MDH2, ACKR1, ENSG00000258790, NEDD9, STRN4, BBS9, KDSR, MTIF3, AC015912.3, ZNF436, NUCB2, CEP128, FERMT2, NUDT2, NEU1, AL354919.2, AC022511.1, ENSG00000229862, ENSG00000260475, C14orf39, ENSG00000273184, CIRSR, RNF32-DT, AP000911.1,
TMEM87B, ENSG00000249069, ASB6, SLCO4A1, ZNF613, CDK13, ZNF821, PFKFB3-AS1, FOSB, ENSG00000231138, ENSG00000272086, RGS19, MT-ND4L, AL592146.1, ENSG00000261471, HLA-H, ARHGEF2, LGALS8-AS1, AC079305.1, TNFRSF10B, OTUD6B, KHDC1-AS1, RNF43, TP53, ITCH,
NDRG3, COMMD3-BMI1, ENSG00000273299, UBE3C, LRRC56, AC022098.4, ATP5MK, RN7SKP85, ABCF2, LINC01206, CIAO3, ANKRD16, TMEM62, AC139530.1, GDF11, INAFM2, SGPL1, NKX3-1, CYP46A1, FRG2MP, CRBN, ZCCHC4, MAPK8, ENSG00000267280, GOSR2,
CLIC1, AL138885.2, PTPN11, ZNF490, ENSG00000246560, SNORD60, PIGO, LOC100288803, ZNF215, USF1, KIF9, TROAP, TCF7, ENSG00000226532, YKT6, KRTDAP, ENSG00000255198, MPEG1, DHDDS, SPHK2, E2F6, NUPR1, RN7SL88P, COMTD1, RPS2,
GAB3, ATG3, ERCC6L2-AS1, GTPBP8, AAAS, STIMATE-MUSTN1, ELAVL1, ANKRD24, SLC25A11, DUT, SNHG11, GPR146, H3C10, DOCK1, TBC1D2, ENSG00000258101, MIR3678, WDR59, GNG5, SGCA, NUGGC, AP003472.2, PPP1R14A, COL19A1, CEACAM1,
RNF126, TNFSF9, LRRC61, DDIT3, POLR2J4, ENSG00000233975, BSCL2, TIMM23B, HELLS, TAGAP-AS1, NCKAP5L, LRGUK, ENSG00000213297, CFAP77, LRP3, CHM, ERN1, AC011257.1, UBE2E2-DT, WDR89, HINT1, TRIM15, ZBTB33, CIAPIN1, GLCCI1,
SGPP1, UROS, AC079915.1, CYSLTR1, SECISBP2, AC104461.1, ZBED6, ITIH1, AC026458.2, APMAP, ATP6V0B, H2BC7, SUGT1, ZWINT, MIR4527HG, MROH6, METTL17, IPPK, CYTH2, ANKRD26, CALN1, AEBP2, UBE2L3, SNX1, OAF,
VOPP1, RPS25, ENPP2, CYFIP1, CCDC194, RN7SKP141, GYG1, KDM4B, ZNF286A, LINC01465, ENSG00000281010, GOLGA7, KLHDC10, PXT1, ENSG00000242337, METAP1D, NFIC, HSPE1-MOB4, PFN4, TIRAP, POLR3B, ENSG00000256500, ENSG00000258633, IFIT2, COTL1,
FLNA, ZSCAN10, C16orf86, LOC107984643, AC005759.1, SLC17A5, CIITA, FOXP4, AC009716.1, CGAS, BBC3, ZC3HAV1L, MRRF, UBA52, ZNF367, ENSG00000261423, C12orf76, AC051619.6, NIFK, HEATR1, CFAP99, PSMC3IP, BCAR1, GBA1, REEP5,
NDUFAF7, AL513211.1, NRG1, ENSG00000271335, LOC105370532, ENSG00000273272, PDXDC2P-NPIPB14P, ZNF394, AC022762.2, TRPC1, CCDC28A, MRPL46, DNAJA2, EMC10, TUG1, FO704657.1, BNIP1, PPP2R5E, GPR137B, CIAO2B, SMAD2, RHOC, ENSG00000274922, AP1S2, DYRK3-AS1,
ENSG00000279162, ZNF143-AS1, SLAIN1, MPP2, CXCR6, PARS2, LEO1, INHBE, TRNT1, RBAK, EGLN3, NKPD1, MEIS1, TRIM56, DBNDD1, MIR6855, CCDC18, MTHFD2P7, RYR2, HDHD3, LOC102723944, MRPS5, TXNIP, ZNF680, ZNF74,
RHOXF1-AS1, SMARCA2, RNF185, UNC5B, ZNF614, ZNF48, ENSG00000249740, BCAP31, ENSG00000235501, FAM107B, AGFG1, VRTN, FBXO22, GHITM, MISP3, GABBR2, TTC13, PPP5C, SEC13, AC010907.2, TGFBRAP1, NOS1AP, SNX14, PLA2G2D, POLR2J,
CPSF3, IMPA2, FIS1, MTX1, RNU6-266P, SLC9A6, ENSG00000283563, ENSG00000233170, N4BP3, POMP, TRIM8, USP3, TTC23L, LARS2, ITGA1, COLGALT2, ENSG00000272146, USP45, SH3BGRL, ENSG00000270759, ERAP2, NAA15, HACD4, TNFRSF11B, JMJD7-PLA2G4B,
CTSB, ENSG00000226864, FLVCR2, ZNF514, SENP8, C20orf144, ZNF223, USP25, BCDIN3D, ATF6B, ENSG00000258500, ENSG00000261431, AL356311.1, AC122688.2, GPR199P, ILF3, RPL19P15, MAN2A2, LINC01280, TMSB15B, TPST1, EIF4G2, MT-TK, TBL2, EHD1,
DNAAF8, SPOP, RBM14, RNU5D-1, USP19, NOS3, PHF23, LOC101927588, RBM43, PPM1N, CIMAP3, IL1RAP, H3C9P, DVL1, NOP2, MIR3170, ARHGAP15, CDC27, NBR2, LINC01093, GUCD1, AC104667.1, GTF3C6P1, ARHGAP11B-DT, PLEKHA2,
TIPARP, CCDC7, ENSG00000279319, MFAP3, LOC124904535, ENSG00000280571, PEX16, TNFRSF9, FAM86EP, TCTN2, FAM149B1, CELF3, IAH1, FANCL, TCTN1, LYRM2, ENSG00000176998, CDC7, SLC4A1AP, RNU4-47P, FAM111B, COPB2-DT, ENSG00000260186, HSPA9, CC2D1A,
MYLK3, ENSG00000260774, ATP8A1, RPL23AP40, AP005131.6, AC022916.1, AC007405.3, LNCATV, DDX6, AC007601.2, ATP5MC1, DNAH17, ENSG00000257767, TMEM161A, TYSND1, ZNF66, AL022313.2, RNA5SP409, RAB27A, MIB1, SLC18A1, AC105105.1, RPL23AP6, ENSG00000283557, RBM15B,
ENSG00000159216, UBASH3A, IK, ARMH1, LOC105375743, STXBP3, MSH3, PDCD2L, LYPLAL1-DT, IGHV3-73, AC010883.1, MARK2P19, LARP4B, TKTL2, CCDC150, ANKRD34B, NRG4, H2AC14, ENSG00000158169, MFNG, ENSG00000233730, ENSG00000255992, RNF220, C1RL, INPP5E,
LHX2-AS1, CLSTN3, CUL4B, SNHG10, PSMD14-DT, CENPA, ZNF850, CSNK1G2, PYCR2, CD320, ARG2, C4orf46, ENSG00000271888, SMARCE1P3, SENP2, PUSL1, SLF1, UBB, CDC25A, ACTN4, ATP5PF, RAB33B-AS1, PHKA2, CCNE2, LOC124904642,
B4GALT1, ALDH4A1, ADPRS, AC005256.1, HIGD2B, DEMA1, STAP1, UBE2F-SCLY, ENSG00000263884, MIR4752, ENSG00000271949, SCAF11, AC099508.1, TMTC1, ENSG00000228327, TESK2, LPAR2, SFT2D3, CXXC1, WDSUB1, SSH1, UHMK1, CNOT4, SORT1, DTX2,
SLC30A6, ADCY7, TRIM26, ENSG00000231392, ZNF416, RRS1, RBM38, PSMF1, MRPS15, CXCL12, PLPP5, KCTD3, CDC14B, MAPKAP1, ERP44, ZCCHC18, GADD45GIP1, CDC5L, SYNPO, ARSG, MEMO1, MBTPS1, MDM4, TPP1, MORC2,
BLVRA, CDH1, ENSG00000267416, FKBP2, SNRNP35, PSMD6, PRPH, CACNB3, CDK18, ZDHHC5, STRADB, ADGRD1, ENSG00000274225, WARS2-AS1, DDX49, SVBP, SLC39A6, GTF2F2, ENSG00000180385, NEK6, Y_RNA, ENSG00000256721, CATSPERG, VAV2, PBX2,
ARSB, CHCHD2, GGACT, YARS1, IQGAP1, FRAS1, RPS21, DENND1B, FAM219A, CCDC30, AC011516.1, ENSG00000254929, STYXL1, ENSG00000270607, BCKDHA, PLEK, UNC13D, ENSG00000224032, ENSG00000259251, CLIP4, FRY, GCC2-AS1, GIHCG, UFD1-AS1, IAPP,
ENSG00000280129, AIM2, UBE2E1, MED4, TRIP12, VTRNA1-1, KANSL3, ENSG00000257252, PPP1R12B, SPMIP4, PARP9, COX5B, ACD, RPL35A, GSTO1, GINM1, MTCO3P12, MIR155HG, RPLP0P2, CEP95, CT75, DMAP1, PABIR2, SMIM12, ETAA1,
GSTCD, ZBED3-AS1, MYL6B, RBM48, CTXN3, LRMDA, DHRS4L1, ATP5PD, FBXO15, TAOK2, ZNF786, ZBTB34, MIR128-1, AP3D1, AC136475.7, WEE1, RPP25, CSE1L, TMEM123, ENSG00000262560, GIPC1, DSCC1, DCAF15, TEX30, SOX30,
LRRC49, CKAP5, HOMER3, JOSD2, SNHG19, LOC730098, SCN4B, LOC124902752, PABPN1, BARHL2, HCG9, KCTD1, SUMO1, ALPL, HCG18, PATE4, IGF1R, TESC, SNORD104, ENSG00000276991, TRIM41, AK9, IL12A, CNN2, RPS9,
ZGRF1, AL137856.1, DENND6B, ENSG00000269921, DLEU2, PLPP7, ENSG00000248114, MCM9, MIR548F1, PRLR, AC007686.3, RAD17, TMEM87A, ENSG00000233058, ENSG00000230287, ENSG00000254027, SIDT1, EBLN3P, MIR1295A, ENSG00000273154, JMJD1C, LCN2, H4C6, INAVA, AL023803.3,
KCTD9, HADHB, ZMAT4, UXT-AS1, MIR3181, KRCC1, NGRN, MOB3C, TOE1, CD226, RPL17P2, IL2RB, SMARCAD1, DAXX, NFX1, CYP20A1, RWDD3-DT, ZNF662, MSC-AS1, CCL3, SNRPD1, TMC4, REXO2, JARID2, FAAP100,
ZNF324, CCDC106, ENSG00000263300, GANAB, ZMIZ1, CPEB1, PDCD4, ZRSR2, BSN, BBIP1, PSMB3, SMPD1, ENSG00000267740, SHLD2, RALA, P3H1, AMD1, STUM, ENSG00000243501, ARHGAP35, IL36G, TANGO2, CXXC5-AS1, NSD3, POFUT1,
NDUFV2-AS1, RPLP2, ZFAND6, BX255925.1, CREBRF, SLC35B2, ZHX1, OLAH, SEMA7A, USP33, ZC3H4, CYGB, GBA1LP, AGO1, UBAP2, AC015911.2, MKRN2, ENSG00000259522, POLR2C, ALG12, TMEM192, SLC16A13, AC011840.3, RNU6-638P, CALCOCO1,
LRP2, EPN1, NDUFC1, CCL4, SF3B6, CCDC191, CDC73, SAA2, SH3RF3, ATP6V1E2, LRWD1, PITHD1, MRTFA, MTFR1L, CLCN6, VPS13B-DT, SNORD42B, RBM23, SNAPC2, CCT6A, ARF4, MINK1, TBC1D10A, MINDY2-DT, ARL5A,
TEX22, KCTD10, TNPO1, BCR, AC087392.3, PROSER1, ENSG00000259088, HADH, LOC124900212, SGSM2, ENSG00000228506, LINC00574, UBE2G2, MIR6509, PEAK1, DLGAP1-AS5, RNU7-152P, SAC3D1, RPS3, FOSL2, B3GAT1-DT, SEC1P, MYL12A, BAZ1A, ZNF41,
POLR2K, MIR194-2HG, ARHGDIB, ENSG00000269741, PCBP1, ZNF33B, AC084024.3, RPS19, DET1, RNF2, MRPL19, ENSG00000270945, SQLE-DT, MTA1, PLEKHF1, RIPOR3, ENSG00000248503, ARHGEF6, MMS22L, CTDNEP1, ENSG00000249846, SH2D5, UHRF2, EPB41L4B, ABI1,
LRRC8A, SMARCAL1, CAMSAP2, PCK2, TRCR1, LOC100506235, ZNF527, ZNF519, CDS2, AC009961.1, CACNB2, CITED1, ZNF584, LASP1, LSM7, TMX4, UHRF1, GPR155, EBF2, SNRPF, SUMO2, TSPOAP1-AS1, GPRC5B, ENSG00000280987, WFDC3,
SAMSN1, SPCS2, ZNF593, ZNF154, POP1, TMED4, RNA5SP333, MRPL14, ENSG00000265545, COPS6, BNIP3, SKIC2, HSD17B4, CDC42, PRR18, DHODH, PFKL, TBX21, TRIM22, CYCS, CSGALNACT2-DT, NCBP2, ANGEL2, ZNF674, DNAJB1,
TRIO, SYT12, POLR3F, PPP2CA, CDC20-DT, CNOT8, LOXL1-AS1, HSPA14, WAPL-DT, MAP4K1, ANAPC7, SCARF1, ENSG00000255254, ENSG00000253874, ENSG00000228141, RNF146, ENSG00000279591, SLC16A11, RASL11A, PELO, ORMDL3, RAF1, LINC03227, ENSG00000258018, FADS1,
ARHGAP33, CLYBL, MIR4462, ATF7IP2, TOR1AIP1, STK35, DCXR, MCL1, ICMT, TTC12, SMC2, LSM4, NCOA7, TSSK5P, CTBP1, TTC4, ELP1, RPS27A, NR6A1, GABRB3, C8orf34, HNRNPU, C11orf58, GNLY, POLR3D,
JKAMP, PCGF6, KARS1, MMUT, BDH1, RLIM, YAE1-DT, COX7A2, PGAM5, GRN, LINC01347, WNT7B, DAAM2-AS1, RAD51, NPB, KDM8, TTC32, COL20A1, RHOF, MSX1, ACTL6A, STARD5, ENSG00000267278, ENSG00000271849, C19orf73,
AC005695.3, LOC105370997, B4GALNT1, NORAD, FAM227B, ABCA17P, RPS26P57, ENSG00000270708, MTX2, EIF5, PABPC4, TMEM59, BCHE, MRPL36, ZNF621, ANKMY2, IMMP1LP3, PLCD3, NPHP3-AS1, STK32B, BICRA, LSM11, PTPN2, COPB1, ATF7,
ACTB, BIN3, ABCB6, AC126696.1, STAG3L4, NFKBID, NAGLU, CCDC33, L3MBTL4, MFAP1, CCL4L2, COL22A1, ENSG00000223672, ENSG00000273270, ZNF19, UBE3A, PRMT3, DUS3L, PMAIP1, TIA1, LAS1L, CDH22, SLX9, RAD51AP2, ADAM15,
SARS2, TIFA, CEACAM6, AP1AR, NT5DC1, SAR1B, SCTR, SERPINH1, SLC30A1, MIR765, CNBD2, ATP1B3, ZBTB25, NCKAP1L, LZTS3, MTMR4, ITGA4, TECPR2, VPS39, DHX34, CUEDC2, ENSG00000245958, ATF7-NPFF, KRTAP5-11, ELAPOR1,
KRTAP5-14P, RNVU1-21, ENSG00000259003, CCSER1, WDFY3, CARD16, AP000777.1, CROCCP2, UBE2K, BUD13, TASL, ENSG00000269761, PIEZO2, LINC01775, COX4I1, VPS37C, ENSG00000229162, ENSG00000261002, ENSG00000215165, RNU6-230P, THEM4, SNX15, SPATA17, GNB1L, ENSG00000231584,
MIGA2, CPOX, TMEM140, ENSG00000267581, BAX, FTSJ3, SLC30A8, AC069185.1, AC004449.1, MTCO3P47, NUP98, FOCAD-AS1, AC008667.4, PDE8A, YWHAH, MANBAL, IZUMO1, HK1, ERLN, STUB1, ENSG00000235319, AF213884.3, ENSG00000227432, ESR2, ENSG00000258691,
TBC1D13, BBS7-DT, ZNF433-AS1, HSD17B2, ENSG00000154874, ENSG00000267360, CD99, IGBP1, FDXACB1, ENSG00000200895, B2M, MRPL58, MTMR2, MEIS2, AGFG2, INTS4, FAT2, C1orf56, DDN-AS1, POLR3A, CACNA1A, ENSG00000275674, PREX1, TMEM50A, ZFYVE1,
ZNRF1, RHOBTB3, ENSG00000245330, POLE3, WDR47, DDR1, ZNF484, ARL6, HSPBP1, AC068418.1, BBS4, LCMT1-AS1, TM7SF3, EVL, VPS9D1, CAMKMT, SMIM1, TNKS, LOC100420321, SGK1, RMC1, Z93930.2, RPLP2P4, ARHGEF9, HMGXB3,
CYREN, ZNF789, ZNF516-AS1, ENSG00000283515, NEPRO-AS1, OTOP2, RPL19P11, CRCP, SMG7-AS1, ENSG00000231102, AMZ2P1, CFAP54, SIL1, FRG1-DT, ZNF234, ABLIM3, ENSG00000253981, PARVG, FASTKD1, NDUFAF8, SHB, ANKIB1, AC087623.2, PHAX, GALNT12,
LRRC37B, ENSG00000280160, METTL23, ENSG00000243494, IST1, IMP3, FMO4, ENSG00000245281, NUDT16-DT, CFAP96, ZNF843, FAM86GP, CCNJ, FAM117B, TYK2, ELL3, ARV1, KDM6B, ZNF599, DCUN1D5, H1-10, COX6C, POFUT4, GNA12, RNPEPL1
